Organism: Xenopus laevis
Source: Gene Ontology annotations
Aspect: biological process
Evidence codes: IEA electronic annotation; ISS sequence or structural similarity

Genes annotated directly (1):
- dscc1.L: acts upstream of or within, ISS

Genes annotated directly: acts upstream of or within, IEA (7):
mcidas.S mcidas.L obi1.L pcna.L gmnn.L pcna.S gmnn.S

Further genes annotated to more specific terms (25):
- pds5a.S (PDS5 cohesin associated factor A S homeolog)
- mcm2.L (minichromosome maintenance complex component 2 L homeolog)
- zmcm3.L
- mcm7.L (minichromosome maintenance complex component 7 L homeolog)
- dhx9.L (DEAH-box helicase 9 L homeolog)
- mcm7.S (minichromosome maintenance complex component 7 S homeolog)
- cdt1.L
- ssbp1.S (single-stranded DNA binding protein 1, mitochondrial S homeolog)
- mcm5.L (minichromosome maintenance complex component 5 L homeolog)
- mcm6.S (minichromosome maintenance complex component 6 S homeolog)
- mcm4.L (minichromosome maintenance complex component 4 L homeolog)
- mcm4.S (minichromosome maintenance complex component 4 S homeolog)
- mcm6.2.L (minichromosome maintenance complex component 6 gene 2 L homeolog)
- mcm3.L (minichromosome maintenance complex component 3 L homeolog)
- dna2.S
- cdt1.S
- mcm8.L (minichromosome maintenance 8 homologous recombination repair factor L homeolog)
- mcm9.L (minichromosome maintenance 9 homologous recombination repair factor L homeolog)
- ereg.S (epiregulin S homeolog)
- mcm2.S (minichromosome maintenance complex component 2 S homeolog)
- topbp1.L (DNA topoisomerase II binding protein 1 L homeolog)
- ereg.L (epiregulin L homeolog)
- mcm5.S (minichromosome maintenance complex component 5 S homeolog)
- mcm6.L (minichromosome maintenance complex component 6 L homeolog)
- ssbp1.L (single-stranded DNA binding protein 1, mitochondrial L homeolog)

GO term: regulation of DNA replication
Any process that modulates the frequency, rate or extent of DNA replication.
Identifier: GO:0006275
Parent terms: is a regulation of DNA metabolic process
Regulates: regulates DNA replication
Child terms with annotated genes: negative regulation of DNA replication (1); positive regulation of DNA replication (6); regulation of DNA-templated DNA replication (20)
